Organism: Homo sapiens
Source: DSigDB
Evidence: text mining of abstracts

Genes named with it (93):
- AURKB (aurora kinase B): PMID 20016538, 22170404, 24554115, 20736091, 21718130, 24314260
- NR3C1 (nuclear receptor subfamily 3 group C member 1): PMID 23340811, 24088384, 20509750, 21899328, 24713303, 22290623
- ARCN1 (archain 1 coat protein complex I subunit delta): PMID 21377342, 22239907, 24638537, 22350679, 24638516, 22984532
- HBB (hemoglobin subunit beta): PMID 23260708, 23526149, 23298519, 21675502, 24750343, 22934452
- MTX1 (metaxin 1): PMID 22513146, 24489150, 20552247, 23430370, 24677947
- DIANPH: PMID 20647658, 23461212, 22798086, 22937330, 23613372, 24563800
- PLXNA3 (plexin A3): PMID 23993706, 20407035, 23604447, 23291109, 22614971, 21743383
- VEGFA (vascular endothelial growth factor A): PMID 20889600, 20186670, 23782377, 24739614, 20424373, 21963742
- CEBPZ (CCAAT enhancer binding protein zeta): PMID 21459892, 21769323, 22997596, 22337718, 23912350, 23452117
- CFDP1 (chromatin remodeling protein CFDP1): PMID 23940873, 23940873, 21625887, 23247536, 22407507, 23313557
- IL5 (interleukin 5): PMID 22989372, 22915279, 23669338, 21964047, 23789621, 24411589
- ADAMTS13 (ADAM metallopeptidase with thrombospondin type 1 motif 13): PMID 24481640, 20558950, 21372465, 20628891, 20467225
- CSF2 (colony stimulating factor 2): PMID 25009355, 22790136, 22790136, 21605027, 21262114, 20677593
- DDR2 (discoidin domain receptor tyrosine kinase 2): PMID 22902256, 24392251, 22329352, 23488601, 22041526, 21672442
- SLC52A2 (solute carrier family 52 member 2): PMID 24900382, 23095803, 23095803, 21963986, 21073190, 20354687
- TNFSF11 (TNF superfamily member 11): PMID 22027774, 23553492, 20459008, 23079134, 23247536
- NONO (non-POU domain containing octamer binding): PMID 20853021, 22541676, 22882308, 22882308, 21446974, 24760114
- AKR1B1 (aldo-keto reductase family 1 member B): PMID 21959291, 23200184, 23576708, 22411952, 21681646, 24271422
- ACE (angiotensin I converting enzyme): PMID 22089784, 20954377, 21558430, 24789154, 23802112, 22569428
- ISYNA1 (inositol-3-phosphate synthase 1): PMID 22409880, 20195645, 22915279, 24428090, 22020240, 22019501
- MMP2 (matrix metallopeptidase 2): PMID 24176900, 22136877, 23900523, 23900523, 23462748, 23462748
- CD4 (CD4 molecule): PMID 21635145, 24670707, 23827100, 23872548, 20560445, 20656677
- JAK2 (Janus kinase 2): PMID 23009937, 21963742, 22170482, 23930217, 23930217, 24319229
- PITX1 (paired like homeodomain 1): PMID 22332121, 21316504, 20646716, 24106691, 20181085, 22466833
- BTG3 (BTG anti-proliferation factor 3): PMID 19449016, 24082887, 24617050, 21243497, 24192007, 24677947
- IL2 (interleukin 2): PMID 20080065, 21400552, 21400552, 20617588, 23189555, 22911818
- IGFBP1 (insulin like growth factor binding protein 1): PMID 23582010, 23926377, 21855558, 23038624, 20925019
- TNF (tumor necrosis factor): PMID 24266103, 21882204, 20208416, 22972013, 20822708, 24296457
- SLC17A5 (solute carrier family 17 member 5): PMID 24829691, 24884924, 23811305, 23989522, 21928702, 22983080
- TMED1 (transmembrane p24 trafficking protein 1): PMID 24452153, 20026564, 24617050, 23318862, 21655071, 23372915
- S100A1 (S100 calcium binding protein A1): PMID 21244236, 22077373, 21428704, 23738161, 23246155, 24088590
- LDHA (lactate dehydrogenase A): PMID 22395139, 25030571, 23916883, 24027253, 23602056, 24884924
- CDT1 (chromatin licensing and DNA replication factor 1): PMID 20945138, 22620706, 22620706, 19863946, 24618896, 22398132
- CD8A (CD8 subunit alpha): PMID 20560445, 22349930, 22073620, 22264238, 22259836, 24704664
- ACR (acrosin): PMID 21887490, 22956551, 23079125, 21773714, 23223695, 24026674
- IL18 (interleukin 18): PMID 22020671, 21575062, 21575062, 20160419, 24760114, 22151387
- F3 (coagulation factor III, tissue factor): PMID 23683688, 20962441, 19826896, 21996575, 23754902, 21885954
- PR@: PMID 24047790, 21963986, 20369046, 22944472, 24831981
- TP53 (tumor protein p53): PMID 22170404, 22715141, 22752636, 24618896, 20525385, 23645518
- IL13 (interleukin 13): PMID 24717949, 22139488, 22915279, 22582788, 21964047, 20410611
- RAPGEF5 (Rap guanine nucleotide exchange factor 5): PMID 20846241, 21168621, 21787153, 23160261, 21334736
- NR3C2 (nuclear receptor subfamily 3 group C member 2): PMID 24088384, 24713303, 20427668, 24656565, 20558006, 22411952
- SYF2 (SYF2 pre-mRNA splicing factor): PMID 21640044, 23047533, 22466833, 24215168, 24215168, 23470272
- PTH (parathyroid hormone): PMID 20445968, 22869509, 19854851, 19921083, 21310600, 22277720
- ASRGL1 (asparaginase and isoaspartyl peptidase 1): PMID 21088358, 23558905, 24137961, 20016538, 23225457, 20601842
- INS (insulin): PMID 20467173, 21562755, 23260708, 21470283, 20094777, 25072526
- FOXP3 (forkhead box P3): PMID 23223314, 20205281, 20080065, 22989372, 22673798
- ALB (albumin): PMID 24503293, 22729323, 24870736, 21532168, 24907720, 22314461
- CSF3 (colony stimulating factor 3): PMID 21395681, 21316504, 19926148, 22115372, 19693500, 25001642
- F8 (coagulation factor VIII): PMID 22960877, 22027758, 23695294, 23248577, 24501492
- POMC (proopiomelanocortin): PMID 24446954, 22628270, 20869978, 20142465, 22902256, 22973341
- BCL2 (BCL2 apoptosis regulator): PMID 24258714, 21130142, 19636580, 21646772, 23037628, 21718130
- IFNA1 (interferon alpha 1): PMID 24516409, 22749516, 25032214, 23468840, 23731729, 23328061
- IL6 (interleukin 6): PMID 22791764, 24296457, 22044642, 21316504, 22419426, 24659121
- NHS (NHS actin remodeling regulator): PMID 20051749, 23615461, 23580356, 23021127, 23227122
- RHO (rhodopsin): PMID 21400920, 23254584, 22289122, 23648998, 23406256, 21034303
- GCG (glucagon): PMID 22319034, 22319034, 23164480, 21216851, 20410219, 20410219
- CEACAM1 (CEA cell adhesion molecule 1): PMID 23582010, 21187295, 19921083, 21625887, 21994966, 21310600
- NUP214 (nucleoporin 214): PMID 22310616, 22310626, 24001738, 19863946, 21839272, 23795805
- EVA1C (eva-1 homolog C): PMID 25004318, 23053390, 21532231, 23525059, 25073523, 24966977
- MPO (myeloperoxidase): PMID 23671845, 20398621, 22307556, 19643947, 21599422, 21264114
- BEST1 (bestrophin 1): PMID 20719551, 21229233, 24057148, 23185260, 22509280, 21558430
- CYGB (cytoglobin): PMID 20945138, 20818834, 21985170, 23966222, 22016125, 24271422
- IFNA17 (interferon alpha 17): PMID 24382280, 21557170, 20412698, 20412698, 20070643, 23282233
- ACKR5 (atypical chemokine receptor 5): PMID 24655969, 24454893, 24115096, 20881305, 20812339, 20615159
- ETFB (electron transfer flavoprotein subunit beta): PMID 24003534, 23812505, 24338749, 23362773, 23423809, 24723970
- IGLL1 (immunoglobulin lambda like polypeptide 1): PMID 23602056, 20346242, 24004561, 20622487, 24661924
- MMP9 (matrix metallopeptidase 9): PMID 23076999, 23100088, 24135743, 24135743, 22964281
- F9 (coagulation factor IX): PMID 23683688, 20847491, 23754902, 20622487, 23695294, 22070475
- IRF6 (interferon regulatory factor 6): PMID 24250554, 22984532, 22264238, 24866517, 20881305, 22041526
- MTR (5-methyltetrahydrofolate-homocysteine methyltransferase): PMID 21652010, 23723114, 19806357, 22465890, 22550838, 24330713
- RNASEH2A (ribonuclease H2 subunit A): PMID 24077857, 24747770, 24308861, 23272120, 24938881
- IL4 (interleukin 4): PMID 22395139, 23092606, 22365994, 21596028, 22377699, 20617588
- MCL1 (MCL1 apoptosis regulator, BCL2 family member): PMID 19965632, 24142999, 24113197, 22903849, 24974932
- CYP21A2 (cytochrome P450 family 21 subfamily A member 2): PMID 24252839, 21738545, 21738545, 23520247, 23943809, 24342885
- YWHAG (tyrosine 3-monooxygenase/tryptophan 5-monooxygenase activation protein gamma): PMID 23780766, 23009937, 23009937, 22170482, 22170482, 24319229
- THM (thymoma): PMID 22879563, 22855008, 20514937, 23380223, 23380223, 19816912
- LEP (leptin): PMID 23104664, 21325757, 22087763, 23933953, 22440821, 20615159
- MTOR (mechanistic target of rapamycin kinase): PMID 24484452, 20164213, 23223314, 24655979, 23795805, 21787153
- CYREN (cell cycle regulator of NHEJ): PMID 24179741, 21181460, 25018804, 22764169, 21777229, 23462382
- ASPA (aspartoacylase): PMID 24884924, 23327881, 21912033, 20346231, 24083041, 23995863
- BBS9 (Bardet-Biedl syndrome 9): PMID 22822536, 20172680, 21855245, 24861758, 20457014, 22128746
- PNPLA3 (patatin like domain 3, 1-acylglycerol-3-phosphate O-acyltransferase): PMID 21325757, 21169855, 23933953, 22440821, 20615159
- IL10 (interleukin 10): PMID 22365994, 24286662, 22377699, 20617588, 22749516, 20440854
- CYP2C8 (cytochrome P450 family 2 subfamily C member 8): PMID 20818834, 20354687, 22624503, 22624503, 23447478
- EREG (epiregulin): PMID 22096015, 20482924, 21262031, 24164840, 20094746, 22314461
- TRAPPC9 (trafficking protein particle complex subunit 9): PMID 23298519, 24906752, 23110772, 22465890, 22077373, 23355260
- BTF3P11 (basic transcription factor 3 pseudogene 11): PMID 23104664, 22027774, 22791764, 23553492, 20459008, 22714558
- CD19 (CD19 molecule): PMID 20049616, 24445924, 24314260, 23229350, 23372915
- OPTN (optineurin): PMID 22044642, 19643947, 21316504, 22620706, 22984532, 22989372
- GCK (glucokinase): PMID 25022374, 22919154, 24717107, 23526149, 24047790, 21036758
- IFNG (interferon gamma): PMID 20187910, 20617588, 22259836, 25021958, 20440854, 20072849
- MLYCD (malonyl-CoA decarboxylase): PMID 23124151, 20205844, 21757886, 21516705, 23801138

Compound: prednisolone
